Organism: Homo sapiens
Source: Harmonizome dataset GWASdb SNP-Phenotype Associations
Set type: phenotype
Association: gene-phenotype associations by manual GWAS curation
Measurement: genetic association by data aggregation from genome-wide association and other genetic association studies

Genes (178):
CACNA2D3, CALCR, MALRD1, SLC51A, CLPB, ZFAND4, CNTNAP2, SMAD6, CPS1, KLHL32, PTPRJ, TRAPPC9, APP, FRMD5, SUPT3H, EGFR, SPMIP2, AIG1, ARFGEF1, SHLD1, GALNT1, MAP2, RYR2, MAGI1, MDGA2,
PXDNL, CHD9, ADAMTSL3, ERBB4, PCDH9, NRXN3, CYP2C8, ELMO1, TPK1, ZNF385D, BMPR1B, ANKFN1, CHST11, USP45, PAX2, SLX9, DEUP1, FGF12, LPA, CADM1, NRG3, GRIN2B, RPS6KA2, ALPK3, KCNJ3,
LHPP, SDHAF3, PTPRD, AOX2P, FRMD4A, LINC00540, DCLK1, ARMC8, MEMO1, SOX5, COL13A1, TFEC, ESRRG, LDB2, C6orf89, NGEF, FBLN1, SEZ6L, ASS1, EIF3E, SRD5A3, TBC1D22A, PRR16, GBA3, DOP1A,
MACROD1, MLPH, LIMCH1, KIAA1217, KIF13B, UMODL1, GARIN1B, AKNAD1, HS3ST4, ABCC11, CADM2, LOC339862, PCDH15, SCHIP1, SORCS1, SERPINB11, WHRN, UBE2W, ELOVL6, SBF2, TMEM132D, ASPA, GLIS3, IQCJ, MAD1L1,
LUZP2, LOC728755, ASTN2, KCNB1, LAMA2, ATP6V1E1, NTM, SAMD3, CFAP61, FRMD6, SGK1, FAM111B, LINC00578, KIF16B, SNCA, RELN, ITGB2, SLC9A9, TMEM165, MACROD2, SRGAP1, TRMT9B, GALNTL6, NKAIN3, ANKS1B,
CLOCK, LINC01621, LYN, SCUBE1, CNTN5, ARHGAP15, TOX, SEMA3E, CCDC174, PARD3B, PELP1, ENTREP2, ERC2, SPTBN1, LRP5L, KMO, CSPP1, SGCD, FGF6, CTIF, CD38, SLIT1, MAN2B2, CFAP299, SLC8A1,
PADI3, NUP160, CLIC5, SNAP25, PDZRN3, MICOS10-NBL1, ABCC5, OSBPL1A, DAB1, SCN3A, NXPH1, DCAF4, ATXN1, IRAK3, THADA, FAM163A, PDCL2, CHD2, APAF1, IKBIP, ABCA8, ZFYVE1, SLC2A5, TCF3, CPM,
CACHD1, NBEA, RBFOX3

Gene set: diarrhea
A gastrointestinal system disease described as the condition of having frequent loose or liquid bowel movements. Acute diarrhea is a common cause of death in developing countries and the second most common cause of infant deaths worldwide. The loss of fluids through diarrhea can cause severe dehydration which is one cause of death in diarrhea sufferers. Along with water, sufferers also lose dangerous amounts of important salts, electrolytes, and other nutrients. There are at least four types of diarrhea: secretory diarrhea, osmotic diarrhea, motility-related diarrhea, and inflammatory diarrhea. (Human Disease Ontology, DOID_13250)
Link: http://jjwanglab.org/gwasdb/gwasdb2/gwasdb2/go_trait/HP:0002014
